Organism: Homo sapiens
Source: Enrichr library Virus-Host PPI P-HIPSTer 2020
Set type: human proteins that interact, or are predicted to interact, with a virus or viral protein
Resource: http://phipster.org/

Genes (38):
ARHGEF11, ARHGEF4, ARRB2, BAG3, BRCA1, CD8A, CTNNB1, DAAM1, DIAPH1, ELAVL1, ENAH, EP300, EVL, EZR, FASLG, FBXO11, FMNL1, FN1, GRB2, LILRB1, MEX3C, MSN, NPM1, PDE4D, PFAS,
RAPH1, RBM15, SNRPE, SRC, SRPK2, STAT1, STAT3, SUMO2, TP53, VARS1, VCAM1, WASF1, YLPM1

Gene list: Norovirus Hu/GII.4/CHDC5191/1974/USA protein p48 (gene: POL)
